# teratocyte

Organism: Homo sapiens
Source: Harmonizome dataset TISSUES Text-mining Tissue Protein Expression Evidence Scores
Set type: tissue
Association: protein-tissue associations from automated text-mining of biomedical literature
Measurement: association by text-mining

In Lepidoptera Pieridae, unicellular forms resulting from the embryonic membranes of parasitic Braconidae. (BRENDA Tissue and Enzyme Source Ontology, BTO_0004769)

Genes (9):
YJU2B, RBM14, PSPC1, ANK2, TPT1, GOT2, SERPINB1, ANK1, INSR
